T cell differentiation involved in immune response
Bos taurus, Gene Ontology annotations

The process in which an antigenically naive T cell acquires the specialized features of an effector, regulatory, or memory T cell as part of an immune response. Effector T cells include cells which provide T cell help or exhibit cytotoxicity towards other cells.

Identifier: GO:0002292
Parent terms: is a T cell activation involved in immune response; is a T cell differentiation
Child terms with annotated genes: CD8-positive, alpha-beta T cell differentiation involved in immune response (1); T-helper 1 cell differentiation (6); T-helper 2 cell differentiation (3); T-helper 17 cell differentiation (6)
Aspect: biological process
Evidence codes: IEA electronic annotation

Genes annotated directly (1):
- SEMA4A (semaphorin 4A): involved in, IEA

Further genes annotated to more specific terms (13):
- BATF (basic leucine zipper ATF-like transcription factor)
- TBX21 (T-box transcription factor 21)
- MTOR (mechanistic target of rapamycin kinase)
- STAT3 (signal transducer and activator of transcription 3)
- LY9 (lymphocyte antigen 9)
- IL6 (interleukin 6)
- TMEM98 (transmembrane protein 98)
- MYB (MYB proto-oncogene, transcription factor)
- IL10 (interleukin 10)
- NFKBIZ (NFKB inhibitor zeta)
- IRF4 (interferon regulatory factor 4)
- KMT2A (lysine methyltransferase 2A)
- EOMES (eomesodermin)
